Transcription factor: Su(H) (Suppressor of Hairless)
Species: Drosophila melanogaster
Database: TFLink, small-scale evidence

Targets (18):
- aop (anterior open): electrophoretic mobility shift assay [REDfly]; PMID 20965965, 11937027
- dysf (dysfusion): electrophoretic mobility shift assay [REDfly]; PMID 20965965, 25329825; electrophoretic mobility shift assay [REDfly]; PMID 20965965, 25329825
- E(spl)m2-BFM (Enhancer of split m2, Bearded family member): chromatin immunoprecipitation assay,electrophoretic mobility shift assay [GTRD,REDfly]; PMID 20965965, 27924024, 10903170
- E(spl)m4-BFM (Enhancer of split m4, Bearded family member): chromatin immunoprecipitation assay,electrophoretic mobility shift assay [GTRD,REDfly]; PMID 7590239, 10452845, 20965965, 27924024, 11937027
- E(spl)m5-HLH (Enhancer of split m5, helix-loop-helix): electrophoretic mobility shift assay [REDfly]; PMID 20965965, 7590238
- E(spl)m6-BFM (Enhancer of split m6, Bearded family member): electrophoretic mobility shift assay [REDfly]; PMID 20965965, 10903170
- E(spl)m8-HLH (Enhancer of split m8, helix-loop-helix): chromatin immunoprecipitation assay,electrophoretic mobility shift assay [GTRD,REDfly]; PMID 15668164, 7590239, 20965965, 27924024, 7590238
- E(spl)mdelta-HLH (Enhancer of split mdelta, helix-loop-helix): electrophoretic mobility shift assay [REDfly]; PMID 20965965, 10452845
- E(spl)mgamma-HLH (Enhancer of split mgamma, helix-loop-helix): chromatin immunoprecipitation assay,electrophoretic mobility shift assay [GTRD,REDfly]; PMID 20965965, 7590239, 10452845, 27924024
- nab (nab): experimental interaction detection [REDfly]; PMID 20965965, 26975664
- numb (numb): chromatin immunoprecipitation assay,electrophoretic mobility shift assay [GTRD,REDfly]; PMID 20965965, 21148185, 27924024
- Ocho (ocho): chromatin immunoprecipitation assay,electrophoretic mobility shift assay [GTRD,REDfly]; PMID 20965965, 27924024, 10903170
- Ser (Serrate): DNase I footprinting,inferred by curator [ORegAnno,REDfly]; PMID 14701680, 20965965, 26578589
- sim (single-minded): electrophoretic mobility shift assay [REDfly]; PMID 20965965, 10673509
- Sox15 (Sox box protein 15): electrophoretic mobility shift assay [REDfly]; PMID 20965965, 19232522
- Su(H) (Suppressor of Hairless): electrophoretic mobility shift assay [REDfly]; PMID 20965965, 24735880, 11136980
- sv (shaven): electrophoretic mobility shift assay [REDfly]; PMID 20965965, 20230745; electrophoretic mobility shift assay [REDfly]; PMID 20965965, 20230745
- vg (vestigial): DNase I footprinting,inferred by curator [ORegAnno,REDfly]; PMID 8700202, 26578589, 20965965
